Transcription factor: STAT1 (signal transducer and activator of transcription 1)
Species: Homo sapiens
Database: ChEA3 tissue library, pancreas
Content: genes co-expressed with the factor in samples of this tissue

Co-expressed genes (300):
CMPK2, RIGI, OAS2, OAS3, IFIT1, IFIH1, ISG15, LAP3, MX1, USP18, IFIT3, SAMHD1, UBE2L6, DTX3L, HERC6, IFI6, SAMD9, ADAR, TRIM21, TAP1, OAS1, PSMB8, PARP14, LAMP3, IFI44,
SLFN12, DDX60L, PARP9, EPSTI1, IFI44L, TRIM5, IFI35, TRIM14, RP11-686D22.7, TDRD7, ZC3HAV1, HERC5, AGPAT1, PTPN1, CLIC4, PDCD1LG2, NUP50, RP11-686D22.3, TEX36, RFX5, GBP1, IFITM3, NDST1, FCHSD2, NT5C2,
TRIM34, TRANK1, PARP12, TAP2, EXT1, AIF1L, BATF2, FYN, NMI, ZNFX1, SAMD9L, BDNF, EIF2AK2, PPP1R18, DSE, TRIM25, TNNC1, BTN3A3, CDYL2, MEOX1, MAP4K4, NFYA, CAPRIN1, SELL, E2F3,
PLSCR1, BMP2K, NAB1, IFNB1, RAC2, GPSM3, C6orf62, TLE4, NEK7, RAP2A, CALR, ARHGAP30, APAF1, MAPK14, CNOT6, RALB, XXBAC-BPG246D15.9, CUL4A, COTL1, AL034550.1, SMARCAL1, ERBIN, PLEKHA2, USP28, TCF20,
DCAF12, ITGA4, ZBTB2, RP11-667M19.9, H3C7, H3C11, LATS2, WDFY1, SLFN5, BST2, APOL3, PBX2, LPAR1, STS, IFI27, NBN, CHD8, B4GALT5, LRCH1, TPM3, STK10, NCF2, H2AC14, PRRC2A, ANO6,
H2BC14, YWHAZ, LGALS9B, SLFN11, RP11-782K4.1, CNOT1, ATP11C, NCOA3, H3C8, CYTH3, UTRN, SLCO4C1, IL1B, L3MBTL3, DDX60, PSMB9, RGS19, MFAP5, ZNF740, H1-5, STK4, GBP5, ADAMTSL4, GNRHR2P1, PRICKLE1,
TFDP1, H2BC10, RP11-73M18.2, RPS6KC1, ATF7IP, AMOTL1, HAL, WDR1, ACTR3, STX6, PATL1, TUBB, LCP1, STK38, TNFAIP1, RPN2, PIK3R1, USP32, H4C13, CASP1, NUP153, H2AC16, CALU, H2AC8, TFEC,
LYPD6, VN1R81P, RP11-364P2.2, N4BP1, H2AC17, TCF19, DIAPH1, ARHGDIB, TPP2, PSG1, RP11-989E6.13, H2AC4, H4C11, RAB8A, JCAD, SMARCC1, AC084219.2, CKAP4, LTA, RBL1, ATP6V1G3, HRCT1, TNF, GIMAP4, H2BC13,
SUSD3, EVI2B, PICALM, CALB1, PIK3CG, OBI1, DDX42, H2BC17, RP11-717K11.2, EVI2A, EIF2AK1, CLPTM1L, TRAK2, CDH11, SRGAP2D, CCRL2, AC096949.1, RP1-97D16.1, RP11-336N8.4, PAK2, PRKCQ, GFI1, TCF12, LYZL4, IFITM1,
MBNL3, RP11-281P11.1, RP11-305F5.2, KLF3, SETD3, FNBP1, S100A9, H3C4, CAB39, ZNF185, CALM3, H2AC7, BPI, SPMIP4, H2BP2, SEPTIN11, SUPT16H, GIMAP6, CCR1, C1orf115, MSANTD3-TMEFF1, CALHM6, TGIF2, H1-3, CHAMP1,
HCLS1, CEACAM3, TRIM24, MME, ANKRD33B, PKP4, SNX6, AC013264.1, SUSD2, H4C6, KDM1A, ASXL2, MYH2, ZNF45, SAA1, MAGEB6, CEACAMP9, S100A8, TNIK, UXS1, NKG7, WWC2, AMOTL2, ANKFY1, H2AC21,
AATF, PSME1, RASSF3, AL078584.1, STRADB, IFI16, RAB6A, LSM14B, H2BC7, PIP4K2A, RP11-611O2.3, KLF1, TPM4, AC009237.17, AC009238.7, MED1, C21orf91, MKX, MYD88, AIF1, MOB1A, LILRA1, CD52, TBC1D31, BCL2L2-PABPN1
